Gene list: MP_COMMON_VENTRICLE
Species: Mus musculus
Database: MSigDB 2026.2.Mm, Mammalian Phenotype Ontology
Description: the presence of only one working lower chamber in the heart, usually with a virtual absence of the ventricular septum and usually present in conjunction with double inlet left or right ventricle
Exact source: MP:0010432

Members (14):
Adgrl2 Flna Foxh1 Gata4 Hand2os1 Kat6a Mycn Myl2 Nkx2-5 Ovol2 Pcsk6 Sall4 Smyd1 Tbx20
